Organism: Macaca mulatta
Source: Gene Ontology annotations
Aspect: molecular function
Evidence codes: IEA electronic annotation

Genes annotated directly: enables, IEA (9):
- ACKR3
- CXCR1
- CXCR2
- CXCR3
- CXCR4
- CXCR5
- CXCR6
- GPR25 (G protein-coupled receptor 25)
- GPR35 (G protein-coupled receptor 35)

GO term: C-X-C chemokine receptor activity
Combining with a C-X-C chemokine and transmitting the signal from one side of the membrane to the other to initiate a change in cell activity. A C-X-C chemokine has a single amino acid between the first two cysteines of the characteristic four cysteine motif.
Identifier: GO:0016494
Parent terms: is a chemokine receptor activity
Child terms with annotated genes: interleukin-8 receptor activity (2); C-X-C motif chemokine 12 receptor activity (1)
